microRNA set: Transport to the Golgi and subsequent modification
Species: Homo sapiens
Database: miEAA, miRPathDB Reactome mature

microRNAs (10):
- hsa-miR-15b-5p
- hsa-miR-195-5p
- hsa-miR-200c-5p
- hsa-miR-30b-5p
- hsa-miR-30c-5p
- hsa-miR-376c-3p
- hsa-miR-5004-3p
- hsa-miR-503-5p
- hsa-miR-550a-3p
- hsa-miR-6853-3p
